Organism: Homo sapiens
Source: miEAA, miRBase Pubmed precursor

microRNAs (14):
- hsa-mir-1224
- hsa-mir-1225
- hsa-mir-1226
- hsa-mir-1227
- hsa-mir-1228
- hsa-mir-1229
- hsa-mir-1231
- hsa-mir-1233-1
- hsa-mir-1233-2
- hsa-mir-1234
- hsa-mir-1236
- hsa-mir-1237
- hsa-mir-1238
- hsa-mir-877

microRNA set: 17964270
